leukemia inhibitory factor receptor binding (GO:0005146)
Homo sapiens, miEAA, GO Annotations indirect mature

microRNAs (47):
- hsa-miR-125a-5p
- hsa-miR-125b-5p
- hsa-miR-1288-5p
- hsa-miR-181c-3p
- hsa-miR-1972
- hsa-miR-199a-5p
- hsa-miR-199b-5p
- hsa-miR-223-3p
- hsa-miR-26a-5p
- hsa-miR-26b-5p
- hsa-miR-3156-3p
- hsa-miR-3180-5p
- hsa-miR-330-5p
- hsa-miR-335-5p
- hsa-miR-346
- hsa-miR-3655
- hsa-miR-3922-5p
- hsa-miR-3928-3p
- hsa-miR-4279
- hsa-miR-4286
- hsa-miR-4301
- hsa-miR-432-5p
- hsa-miR-4330
- hsa-miR-4454
- hsa-miR-4645-5p
- hsa-miR-4650-5p
- hsa-miR-4673
- hsa-miR-4708-3p
- hsa-miR-4711-3p
- hsa-miR-4757-5p
- hsa-miR-4768-5p
- hsa-miR-510-5p
- hsa-miR-5100
- hsa-miR-5193
- hsa-miR-532-3p
- hsa-miR-6081
- hsa-miR-624-5p
- hsa-miR-660-3p
- hsa-miR-6733-3p
- hsa-miR-6744-3p
- hsa-miR-6749-3p
- hsa-miR-6778-3p
- hsa-miR-6833-3p
- hsa-miR-6845-3p
- hsa-miR-6873-3p
- hsa-miR-766-5p
- hsa-miR-890
